Organism: Rattus norvegicus
Source: Gene Ontology annotations
Aspect: biological process
Evidence codes: ISO sequence orthology

Genes annotated directly (2):
- Acsm2 (acyl-CoA synthetase medium-chain family member 2): involved in, ISO
- Hsd17b4 (hydroxysteroid (17-beta) dehydrogenase 4): involved in, ISO

Further genes annotated to more specific terms (4):
- Acot7 (acyl-CoA thioesterase 7)
- Nudt19 (nudix hydrolase 19)
- Nudt7 (nudix hydrolase 7)
- Nudt8 (nudix hydrolase 8)

GO term: medium-chain fatty-acyl-CoA metabolic process
The chemical reactions and pathways involving medium-chain fatty-acyl-CoAs, any derivative of coenzyme A in which the sulfhydryl group is in a thioester linkage with a long-chain fatty-acyl group. A medium-chain fatty acid has an aliphatic tail containing 6 to 12 carbons.
Identifier: GO:0036112
Synonyms: medium-chain fatty acyl CoA metabolic process; medium-chain fatty acyl-CoA metabolism
Parent terms: is a fatty-acyl-CoA metabolic process
Child terms with annotated genes: medium-chain fatty-acyl-CoA catabolic process (4)
